Disease: hereditary spastic paraplegia 12
Species: Homo sapiens
Database: Rat Genome Database disease ontology annotations
Description: A hereditary spastic paraplegia that has material basis in mutation in the RTN2 gene on chromosome 19q13.
Identifier: DOID:0110765
Synonyms: autosomal dominant spastic paraplegia 12; autosomal dominant spastic paraplegia type 12; RTN2-RELATED CONDITION; SPG12
Parent terms: is a autosomal dominant disease; is a hereditary spastic paraplegia
Evidence codes: EXP inferred from experiment; IAGP association of genotype and phenotype

Genes annotated directly (1):
- RTN2 (reticulon 2): EXP from CTD; IAGP from ClinVar; IAGP from OMIM; 4 more
